Organism: Mus musculus
Source: Alliance of Genome Resources disease annotations
Evidence codes: IEA electronic annotation; TAS traceable author statement

Associated genes (3):
- Mid1 (midline 1): implicated, TAS (Mid1<tm1Mero>) PMID:20181585 | implicated via orthology, IEA based on MID1 (Hsa)
- Trim9 (tripartite motif-containing 9): implicated via orthology, IEA based on madd-2 (Cel)
- Trim67 (tripartite motif-containing 67): implicated via orthology, IEA based on madd-2 (Cel)

Disease: Opitz GBBB syndrome
A syndrome that is a congenital midline malformation syndrome that is characterized by hypertelorism, hypospadias, cleft lip/palate, laryngotracheoesophageal abnormalities, imperforate anus, developmental delay, and cardiac defects and that has material basis in mutation in the MID1 gene on chromosome Xp22.
Identifier: DOID:0080697
Synonyms: BBBG1; GBBB1; GBBB syndrome; hypertelorism-hypospadias sydrome; hypertelorism with esophageal abnormalities and hypospadias; hypertelorism with esophageal abnormality and hypospadias
Parent terms: is a X-linked recessive disease; is a hypospadias; is a cleft palate; is a Hypertelorism; is a Telecanthus
